Organism: Homo sapiens
Source: GenCC gene-disease validity submissions

Genes (1):
- BPTF (bromodomain PHD finger transcription factor): strong (autosomal dominant, Labcorp Genetics (formerly Invitae)) PMID:27513193 PMID:28942966; strong (autosomal dominant, G2P) PMID:28942966 PMID:30633344; strong (autosomal dominant, PanelApp Australia) PMID:28942966; supportive (autosomal dominant, Orphanet) PMID:33522091

Disease: neurodevelopmental disorder with dysmorphic facies and distal limb anomalies
Identifier: MONDO:0060596
